Kinase: MAP2K1 (mitogen-activated protein kinase kinase 1)
Species: Homo sapiens
Database: KEA3, mentha library
Content: binding partners from mentha

Interacting proteins (93):
APC ARAF ARRB2 AURKA BANP BAX BIRC6 BLVRA BMPR1A BRAF BTRC BUB1 CALR CDH1 CDKN2A CEP170P1 CFLAR CTNNA1 DCP1A DGUOK ELAVL1 ERBB2 FBXW7 FGB GLYR1
GRB10 HLA-B HNRNPD HRAS HSCB HSPA1A HSPA1B HSPA8 IQGAP1 KSR1 KSR2 LAMTOR2 LAMTOR3 LSP1 MAP2K1 MAP2K2 MAP3K1 MAP3K4 MAP3K8 MAPK1 MAPK3 MAPK8 MAPK8IP3 MLH3 MSH6
MYC NFE2L2 NUFIP1 ODC1 PDGFRL PDLIM5 PEBP1 PEBP4 PIK3CA PKM PLEKHF2 PLIN3 POC5 PPARG PSMD10 PTPN11 PTPRJ RAF1 RBM33 RNASE9 RPE SKA3 SMAD2 SRC STK11
TCP11 TCTN1 TGFBR2 THOC2 TLR2 TRIB1 TRIB3 UBE2I VAV1 VCP VRK2 WDR83 WNK1 YAP1 YWHAB YWHAE YWHAZ ZNF277
